Organism: Mus musculus
Source: miRecords validated targets

Validated targets (1):
- Rtl1 (retrotransposon Gaglike 1): PMID 15854907

microRNA: mmu-miR-127
